# Neurofibromatosis 2

Organism: Homo sapiens
Source: miEAA, miRWalk Diseases mature

microRNAs (2):
hsa-let-7a-5p, hsa-miR-200a-3p
